TG(18:1(11Z)/22:6(4Z,7Z,10Z,13Z,16Z,19Z)/24:1(15Z))
Homo sapiens, Harmonizome dataset HMDB Metabolites of Enzymes

Link: http://www.hmdb.ca/metabolites/HMDB49665
Set type: metabolite
Association: protein-metabolite associations by manual literature curation
Measurement: association by literature curation

Genes (34):
APOA1, APOA4, APOA5, APOB, APOC3, APOE, CD36, CEL, CES1, CETP, CPT1A, CPT1B, CPT2, DGAT1, DGAT2, LIPA, LIPC, LIPE, LIPF, LIPG, LPL, MGLL, MOGAT1, MOGAT2, MOGAT3,
MTTP, P4HB, PLB1, PNLIP, PNLIPRP1, PNLIPRP2, PNPLA3, PNPLA4, SLC27A1
